# mmu-miR-7677-5p

Organism: Mus musculus
Source: DIANA-TarBase v9

Targets supported by HITS-CLIP (9):
- Arid4b (AT-rich interaction domain 4B)
- Ccnk (cyclin K)
- Naa25 (N(alpha)-acetyltransferase 25, NatB auxiliary subunit)
- Nop16 (NOP16 nucleolar protein)
- Skp2 (S-phase kinase-associated protein 2)
- Triobp (TRIO and F-actin binding protein)
- Ube3b (ubiquitin protein ligase E3B)
- Wasl (WASP like actin nucleation promoting factor)
- Zeb1 (zinc finger E-box binding homeobox 1)
